Organism: Mus musculus
Source: MSigDB 2026.2.Mm, Mammalian Phenotype Ontology

Members (9):
- Cxcr5 (C-X-C motif chemokine receptor 5)
- Ikzf1 (IKAROS family zinc finger 1)
- Il7 (interleukin 7)
- Lta (lymphotoxin A)
- Ltb (lymphotoxin B)
- Map3k14 (mitogen-activated protein kinase kinase kinase 14)
- Nfkb2 (nuclear factor of kappa light polypeptide gene enhancer in B cells 2, p49/p100)
- Tnf (tumor necrosis factor)
- Tnfsf11 (tumor necrosis factor (ligand) superfamily, member 11)

Gene set: MP_ABSENT_CERVICAL_LYMPH_NODES
absence of the lymph nodes normally found near the neck and shoulders
Exact source: MP:0009633
